Transcription factor: TFDP3 (transcription factor Dp family member 3)
Species: Homo sapiens
Database: ChEA3 tissue library, breast
Content: genes co-expressed with the factor in samples of this tissue

Co-expressed genes (300):
TMEM105, NOC2LP2, LL0XNC01-37G1.2, RP11-266E8.2, RP11-16P20.2, RP11-1437A8.7, RP11-23E10.7, ARF1P1, OR4G11P, LRIT2, FAM166AP1, GU182343.1, GAPDHP53, KRT8P46, RP11-810F22.1, CTB-164L20.1, RP11-728L1.1, RP5-933K21.2, TUBB4BP5, CACNB1, REXO1L9P, KRTAP22-1, VENTXP2, AL672296.1, KRT19P3,
MC3R, MPTX1, FAM47C, RP11-292K15.2, TRIM51CP, USP17L3, IGHVIV-44-1, RPS27P5, RP11-383G10.1, CYMP, RP11-476I15.5, OR52Y1P, RP11-562I5.1, KNCN, RP11-702L6.1, RP11-589C21.1, OR5BC1P, RP4-809F18.1, RP11-453N3.1, CH507-254M2.4, RP11-598O12.1, HOXB2, DNAJB8, RP11-312A15.1, RP11-882I15.1,
COQ5, IQCF2, RP1-278E11.3, RP11-583F24.6, LIN28AP1, CHEK2P4, SNX19P2, AC006355.3, AC130709.1, PGAM4P1, DPPA5, DPRXP7, RPL23AP73, CYP1D1P, OPN1LW, ZNF215, RP11-169E6.3, RP11-15J23.1, RFC5P1, RP11-17M15.2, MTCO2P7, PGAM1P12, RP11-93B21.1, WDR82P1, AC023347.2,
RP11-349A22.2, RP11-551G24.3, RP4-764D2.1, SLC25A6P6, TRIM68, CDCA4P2, PRAMEF28P, ZNF734P, HM13, OR5AN2P, RP11-509P12.1, IL18RAP, NAIF1, TRIM64C, OR4F14P, RP11-506B6.5, RP11-342M3.2, MTATP6P27, ATP5MC1P7, ASH2LP1, CTD-2356P16.6, RP11-467J12.3, OR2U1P, CCM2, RPL7AP25,
SALL1P1, FAM163B, RP11-959F10.4, CACNG3, RP5-884C9.3, RPS19P6, OR1R1, MTCYBP17, ODF1, COLGALT2, REXO1L12P, SLC9A3P3, BEAN1, RPS26P30, CABYRP1, EIF3KP2, CTD-2195M15.1, RP11-299H22.3, CTD-2535P7.2, RIPPLY1, CSNK1A1P1, PTGER4P2, RP5-1068B5.1, LDHAL6B, CEP89,
RPL17P3, OR4F16, OR4F29, AC080125.1, RPSAP11, OR4K8P, RP5-926E3.1, NACAP5, TMCC2, RP11-68E19.1, TSPAN32, DHX9P1, RPL36AP29, AC097374.2, DUTP7, RP11-321E2.11, RP11-119J18.1, OR4D8P, PKMP5, CNDP2, RP11-322E11.1, FAM86C2P, RP11-177C12.4, CIAPIN1P, XTBD1,
OR8J2, RP11-45J1.1, LL22NC03-23C6.12, OR13H1, OCA2, MTCO1P7, IGHV7-56, ALG1L8P, RP11-696F10.1, OR7D4, OR11G2, RP3-412A9.15, KRTAP6-3, RP11-392L5.2, AF013593.1, RP11-40F6.1, OR1D3P, RP11-463H24.1, IGKV1-37, IGSF22, RP11-632K20.6, RP4-800O15.3, LILRA3, MRPL15P1, ARHGAP44,
UBTFL5, RP11-77I22.4, RPL13P4, AC073551.1, RP4-738P11.4, FAM181B, RP11-77B22.1, PRG2, ACR, CABYR, RP1-161N10.1, PGAM1P1, RP11-294C11.10, KIF1C, ILF2P2, CES5A, RP11-579D7.8, KRT8P9, CTC-394G3.2, TOMM22P6, OR9K2, KRT43P, RP11-261C10.8, FMO10P, RP11-466F5.9,
RP11-402G3.6, RP11-39C10.1, CAP2P1, OR2M4, KB-1572G7.4, MRGPRD, KIF18BP1, ACTN4P2, HTR7P1, MTATP6P9, CTA-714B7.4, AC130464.1, CH17-39B16.2, RP11-723O4.3, CDK2AP2P3, PIEZO1P2, ZNF461, RP4-614C10.4, SCN11A, DEFB115, IGKV1D-37, AC006499.1, IQCF4P, SHPK, RP13-539F13.2,
RP5-1189B24.1, OR4A46P, RPL7P44, MRPS21P9, CTAGE7P, RP11-274J2.1, OR52K1, AC132008.1, CTD-2557P19.4, MESTP3, KRT8P49, VSTM2B, BCRP5, RP11-441M10.1, FABP5P14, RBPMSLP, RPL5P25, RP11-364B6.2, MTCYBP20, RP11-96L14.8, CIMAP1A, RPL17P1, DDO, AVPR2, GBP7,
USP17L20, PRR9, OR6K2, WTAPP1, IL9RP4, FAM86C1P, CDK9, GSTA8P, RPSAP24, RAET1K, IQSEC3, CLCP1, RP11-113D19.9, AKIP1, PRSS55, DNAH2, RP11-159H10.1, EGR4, CYP2D8P, OR4K3, ASTL, XKR3, MTCO2P9, AC018696.1, CDK15,
RP11-530I17.2, AC016907.2, ZFP2, DNM1P30, SMIM9, PRDM8, BTBD19, OR4K2, ZNF114, RP11-331H2.3, C19orf67, FAM170A, RIIAD1, CYCSP29, SLC13A5, CTA-246H3.8, MTCO1P56, OR2V2, RP11-65E22.2, AC010677.5, NFASC, PTPN5, PMPCAP1, RHEBL1, TUBA8
